neuroblast division (GO:0055057)
Caenorhabditis elegans, WormEnrichr library Coexpression Predicted GO Biological Process 2018

Set type: genes predicted for the term from their co-expression with genes already linked to it

Genes (200):
unc-73, sam-10, unc-33, ajm-1, dlg-1, magi-1, hecd-1, hpo-11, ssl-1, efn-4, apa-2, cam-1, lrch-1, let-526, lam-2, sma-9, mtm-3, nsy-1, set-26, sur-2, sfa-1, nurf-1, vab-1, smp-1, kal-1,
syg-2, let-711, ebax-1, spat-3, set-16, pezo-1, hmr-1, top-2, unc-34, sax-3, zfh-2, cmtr-1, fzr-1, plx-1, atg-9, dgn-1, ogt-1, pqn-80, syd-2, lin-36, pop-1, snrp-200, sma-1, cpt-1, jmjd-3.1,
cnt-2, mig-10, cfi-1, vab-10, sec-16A.2, afd-1, let-765, spk-1, F14B4.1, plx-2, cst-2, unc-70, tbc-13, etr-1, ebp-1, grdn-1, vps-15, csk-1, tub-2, cdh-4, gck-4, col-76, nhl-2, egl-27, apc-17,
madd-2, wnk-1, sup-37, arid-1, daf-1, sax-7, kpc-1, dep-1, eya-1, dys-1, R09E10.5, shn-1, prp-8, zfp-1, unc-26, vav-1, jac-1, vps-50, zoo-1, tol-1, unc-53, unc-44, src-1, col-99, lrk-1,
sdn-1, snf-6, cbp-1, mep-1, wve-1, ddr-1, lam-1, lin-13, gei-4, unc-16, pha-4, zag-1, hch-1, ptp-3, myrf-2, mrck-1, crb-1, let-418, B0198.3, daf-19, rin-1, sea-2, unc-71, col-121, tftc-1,
nid-1, cdh-3, pkn-1, dpy-27, coh-1, mec-8, mab-20, phkb-1, ced-11, hst-3.2, hbl-1, tln-1, chd-3, ten-1, ldb-1, mel-28, dhhc-8, hmp-1, aat-3, daf-2, alg-1, gpb-1, mig-13, ttx-1, nab-1,
lit-1, alg-2, ptrn-1, rbc-1, atg-2, unc-5, sor-1, syg-1, clec-78, toca-1, lat-1, gex-2, mel-11, spc-1, vab-3, cdc-25.2, lin-59, fmi-1, unc-40, nhr-25, egl-30, ceh-20, epi-1, ama-1, scc-3,
daf-8, xrn-1, sel-2, rho-1, tam-1, F47G4.4, trr-1, pac-1, elks-1, sdc-3, atf-2, sup-26, rpm-1, dpy-22, snx-27, hlb-1, lgl-1, lin-17, unc-84, cls-3, mbk-2, lrp-2, unc-116, swsn-1, pat-3
